# Drug-Induced Stevens Johnson Syndrome

Organism: Homo sapiens
Source: Harmonizome dataset DisGeNET Gene-Disease Associations
Set type: disease
Association: gene-disease associations curated from genetic association studies
Measurement: genetic association by data aggregation from genome-wide association and other genetic association studies

Genes (31):
- CUL1 (cullin 1)
- HMGB1 (high mobility group box 1)
- CAV1 (caveolin 1)
- PTGER3 (prostaglandin E receptor 3)
- CSF3 (colony stimulating factor 3)
- PML (PML nuclear body scaffold)
- EP300 (EP300 lysine acetyltransferase)
- HLA-B (major histocompatibility complex, class I, B)
- NEDD4 (NEDD4 E3 ubiquitin protein ligase)
- DERL1 (derlin 1)
- PTGIS (prostaglandin I2 synthase)
- CTNNB1 (catenin beta 1)
- ALB (albumin)
- FBXO6 (F-box protein 6)
- MIF (macrophage migration inhibitory factor)
- IFNA2 (interferon alpha 2)
- CUL4A (cullin 4A)
- VCP (valosin containing protein)
- RB1 (RB transcriptional corepressor 1)
- NUCB1 (nucleobindin 1)
- NFKBIZ (NFKB inhibitor zeta)
- HLA-C (major histocompatibility complex, class I, C)
- NOS2 (nitric oxide synthase 2)
- CELF2 (CUGBP Elav-like family member 2)
- RBX1 (ring-box 1)
- IFNG (interferon gamma)
- PSMC5 (proteasome 26S subunit, ATPase 5)
- HLA-A (major histocompatibility complex, class I, A)
- COPS5 (COP9 signalosome subunit 5)
- ELMO1 (engulfment and cell motility 1)
- PARP1 (poly(ADP-ribose) polymerase 1)

Link: https://www.disgenet.org/browser/0/1/0/C1274933
